Organism: Homo sapiens
Source: Enrichr library Rare Diseases AutoRIF Gene Lists
Set type: genes associated with a disease
Resource: https://amp.pharm.mssm.edu/geneshot/

Genes (79):
- IL10 (interleukin 10)
- TNF (tumor necrosis factor)
- STS (steroid sulfatase)
- FBXL19 (F-box and leucine rich repeat protein 19)
- IL17A (interleukin 17A)
- SLC5A7 (solute carrier family 5 member 7)
- NOD2 (nucleotide binding oligomerization domain containing 2)
- CD86 (CD86 molecule)
- PDCD1 (programmed cell death 1)
- C5 (complement C5)
- SCT (secretin)
- CD274 (CD274 molecule)
- IL13 (interleukin 13)
- ACO2 (aconitase 2)
- S100A8 (S100 calcium binding protein A8)
- CCL2 (C-C motif chemokine ligand 2)
- LTB (lymphotoxin beta)
- CD68 (CD68 molecule)
- POLE (DNA polymerase epsilon, catalytic subunit)
- PALM (paralemmin)
- FLG (filaggrin)
- CXCL11 (C-X-C motif chemokine ligand 11)
- TARS1 (threonyl-tRNA synthetase 1)
- PAPOLA (poly(A) polymerase alpha)
- GATA3 (GATA binding protein 3)
- ASL (argininosuccinate lyase)
- HLA-DPB1 (major histocompatibility complex, class II, DP beta 1)
- JUNB (JunB proto-oncogene, AP-1 transcription factor subunit)
- ANG (angiogenin)
- LORICRIN (loricrin cornified envelope precursor protein)
- ICAM1 (intercellular adhesion molecule 1)
- HLA-B (major histocompatibility complex, class I, B)
- CCL3 (C-C motif chemokine ligand 3)
- CD4 (CD4 molecule)
- CSK (C-terminal Src kinase)
- GEM (GTP binding protein overexpressed in skeletal muscle)
- CDSN (corneodesmosin)
- BTNL2 (butyrophilin like 2)
- CXCL10 (C-X-C motif chemokine ligand 10)
- CXCL9 (C-X-C motif chemokine ligand 9)
- SCAP (SREBF chaperone)
- LCN2 (lipocalin 2)
- MSN (moesin)
- IL2RA (interleukin 2 receptor subunit alpha)
- LPP (LIM domain containing preferred translocation partner in lipoma)
- CTAGE1 (cutaneous T cell lymphoma-associated antigen 1)
- FOXP3 (forkhead box P3)
- HLA-C (major histocompatibility complex, class I, C)
- SLC12A8 (solute carrier family 12 member 8)
- BRAF (B-Raf proto-oncogene, serine/threonine kinase)
- SUMO4 (small ubiquitin like modifier 4)
- CTLA4 (cytotoxic T-lymphocyte associated protein 4)
- TGFB1 (transforming growth factor beta 1)
- CD14 (CD14 molecule)
- HLA-A (major histocompatibility complex, class I, A)
- MT3 (metallothionein 3)
- S100A7 (S100 calcium binding protein A7)
- CTSG (cathepsin G)
- VDR (vitamin D receptor)
- IL36G (interleukin 36 gamma)
- AKT1 (AKT serine/threonine kinase 1)
- PSD (pleckstrin and Sec7 domain containing)
- MAPKAP1 (MAPK associated protein 1)
- EDA (ectodysplasin A)
- C3 (complement C3)
- IL23R (interleukin 23 receptor)
- CFP (complement factor properdin)
- CD1A (CD1a molecule)
- KIR2DS1 (killer cell immunoglobulin like receptor, two Ig domains and short cytoplasmic tail 1)
- FRY (FRY microtubule binding protein)
- CCHCR1 (coiled-coil alpha-helical rod protein 1)
- ITCH (itchy E3 ubiquitin protein ligase)
- TLR2 (toll like receptor 2)
- INS (insulin)
- IL17C (interleukin 17C)
- FOS (Fos proto-oncogene, AP-1 transcription factor subunit)
- TLR4 (toll like receptor 4)
- APOE (apolipoprotein E)
- TAP1 (transporter 1, ATP binding cassette subfamily B member)

Gene set: Guttate psoriasis
